Organism: Mus musculus
Source: CellMarker 2.0
Tissue: Embryonic heart
Condition: normal

Marker genes (1):
- Pecam1 (platelet/endothelial cell adhesion molecule 1): experiment (PMID 34910626)

Cell type: Endothelial cell, Embryonic heart
Cell Ontology: CL:0000115
Papers: Coronary blood vessels from distinct origins converge to equivalent states during mouse and human development. eLife 2021 (PMID 34910626)
